Organism: Mus musculus
Source: miEAA, GO Annotations indirect mature

microRNAs (3):
- mmu-miR-223-3p
- mmu-miR-425-5p
- mmu-miR-758-3p

microRNA set: adenylate cyclase-inhibiting G protein-coupled glutamate receptor signaling pathway (GO:0007196)
